single-stranded 3'-5' DNA helicase activity
Gallus gallus, Gene Ontology annotations

Catalysis of the reaction: ATP + H2O = ADP + phosphate, in the presence of single-stranded DNA; drives the unwinding of the DNA helix in the direction 3' to 5'.

Identifier: GO:1990518
Parent terms: is a single-stranded DNA helicase activity; is a 3'-5' DNA helicase activity
Aspect: molecular function
Evidence codes: IBA biological aspect of ancestor; IEA electronic annotation

Genes annotated directly (2):
- HELQ (helicase, POLQ-like): enables, IEA
- MCM6 (minichromosome maintenance complex component 6): contributes to, IBA
